Organism: Mus musculus
Source: Gene Ontology annotations
Aspect: molecular function
Evidence codes: IBA biological aspect of ancestor; IDA direct assay; IEA electronic annotation; ISO sequence orthology; ISS sequence or structural similarity

Genes annotated directly (4):
- Naa80 (N(alpha)-acetyltransferase 80, NatH catalytic subunit): enables, IBA; IEA; ISO
- Nme1 (NME/NM23 nucleoside diphosphate kinase 1): enables, IDA PMID:37672589
- Pank1 (pantothenate kinase 1): enables, ISS; ISO
- Pank3 (pantothenate kinase 3): enables, ISS; IEA; ISO

GO term: acetyl-CoA binding
Binding to acetyl-CoA, an acyl-CoA having acetyl as its S-acetyl component.
Identifier: GO:1905502
Synonyms: acetyl-coenzyme A binding
Parent terms: is a acyl-CoA binding
